# RNA 3'-end processing

Organism: Danio rerio
Source: ZFIN single-gene phenotypes, by affected structure or process
Aspect: biological process

Any process involved in forming the mature 3' end of an RNA molecule.

Genes whose perturbation gives this phenotype (1):
- henmt1 (HEN methyltransferase 1): (increased occurrence) henmt1<sa26/sa26> ZDB-PUB-101004-33

Further genes annotated to more specific terms (1):
- gnl3 (G protein nucleolar 3)

Identifier: GO:0031123
Synonyms: RNA 3' end processing
Parent terms: is a RNA processing
Child terms with annotated genes: rRNA 3'-end processing (1)
